Organism: Homo sapiens
Source: DisGeNET, all sources
Class: Neoplastic Process

Score 0.3 or more (10):
- HRAS (HRas proto-oncogene, GTPase)
- AQP3 (aquaporin 3 (Gill blood group))
- CRYAB (crystallin alpha B)
- HSPB1 (heat shock protein family B (small) member 1)
- KRT14 (keratin 14)
- PTGS2 (prostaglandin-endoperoxide synthase 2)
- SOD2 (superoxide dismutase 2)
- TERC (telomerase RNA component)
- TYMS (thymidylate synthetase)
- MIR222 (microRNA 222)

Score 0.1 to 0.3 (17):
TP53, AGER, BCL2, CDKN2A, CDKN2B, FOS, JUNB, FAS, FASLG, CASP10, NF2, PDGFB, PRKCD, SMARCB1, RASGRP1, KAT6B, SUFU

Score below 0.1, mostly text-mined (35):
- GRHL2 (grainyhead like transcription factor 2)
- PARP1 (poly(ADP-ribose) polymerase 1)
- GRK2 (G protein-coupled receptor kinase 2)
- CCND1 (cyclin D1)
- BRCA1 (BRCA1 DNA repair associated)
- CTLA4 (cytotoxic T-lymphocyte associated protein 4)
- DDC (dopa decarboxylase)
- CTTN (cortactin)
- ERBB2 (erb-b2 receptor tyrosine kinase 2)
- FOXM1 (forkhead box M1)
- FOSL2 (FOS like 2, AP-1 transcription factor subunit)
- HIF1A (hypoxia inducible factor 1 subunit alpha)
- IGFBP7 (insulin like growth factor binding protein 7)
- IL13 (interleukin 13)
- KLRC1 (killer cell lectin like receptor C1)
- LSS (lanosterol synthase)
- MMP10 (matrix metallopeptidase 10)
- MT1E (metallothionein 1E)
- MT-CO2 (mitochondrially encoded cytochrome c oxidase II)
- NOTCH1 (notch receptor 1)
- PAX5 (paired box 5)
- PDCD1 (programmed cell death 1)
- PRL (prolactin)
- PTPRJ (protein tyrosine phosphatase receptor type J)
- RAD21 (RAD21 cohesin complex component)
- SUOX (sulfite oxidase)
- VHL (von Hippel-Lindau tumor suppressor)
- DEK (DEK proto-oncogene)
- NR4A3 (nuclear receptor subfamily 4 group A member 3)
- KEAP1 (kelch like ECH associated protein 1)
- RASSF1 (Ras association domain family member 1)
- ELP3 (elongator acetyltransferase complex subunit 3)
- BCL2L12 (BCL2 like 12)
- DNAJB7 (DnaJ heat shock protein family (Hsp40) member B7)
- MIR211 (microRNA 211)

Disease: Tongue Neoplasms
UMLS: C0040411
